Organism: Rattus norvegicus
Source: miEAA, miRWalk GO mature

microRNAs (4):
- rno-miR-145-5p
- rno-miR-26b-5p
- rno-miR-290
- rno-miR-543-5p

microRNA set: GO0005635 nuclear envelope
